microRNA set: Activation of RAC1
Species: Homo sapiens
Database: miEAA, miRPathDB Reactome mature

microRNAs (6):
hsa-miR-5692b, hsa-miR-7109-3p, hsa-miR-582-5p, hsa-miR-5692c, hsa-miR-224-5p, hsa-miR-146a-5p
